Organism: Xenopus laevis
Source: Alliance of Genome Resources disease annotations
Evidence codes: IEA electronic annotation

Associated genes (2):
- grk1.L (G protein-coupled receptor kinase 1 L homeolog): implicated via orthology, IEA based on GRK1 (Hsa)
- grk1.S (G protein-coupled receptor kinase 1 S homeolog): implicated via orthology, IEA based on GRK1 (Hsa)

Disease: Oguchi disease-2
A congenital stationary night blindness characterized by congenital static night blindness, a golden or gray-white discoloration of the fundus that disappears in the dark-adapted state and typically normal function of all other visual functions that has material basis in homozygous mutation in the GRK1 gene on chromosome 13q34.
Identifier: DOID:0110713
Synonyms: congenital stationary night blindness Oguchi type 2; CSNBO2; GRK1-RELATED DISORDERS
Parent terms: is a congenital stationary night blindness; is a autosomal recessive disease
